microRNA set: negative regulation of activation of membrane attack complex (GO:0001971)
Species: Homo sapiens
Database: miEAA, GO Annotations indirect mature

microRNAs (57):
- hsa-let-7a-5p
- hsa-let-7b-5p
- hsa-let-7c-5p
- hsa-let-7d-5p
- hsa-let-7e-5p
- hsa-let-7f-5p
- hsa-let-7g-5p
- hsa-let-7i-5p
- hsa-miR-10a-5p
- hsa-miR-124-3p
- hsa-miR-1292-3p
- hsa-miR-1304-5p
- hsa-miR-183-5p
- hsa-miR-1972
- hsa-miR-198
- hsa-miR-202-3p
- hsa-miR-3171
- hsa-miR-3529-5p
- hsa-miR-3609
- hsa-miR-3613-3p
- hsa-miR-376c-3p
- hsa-miR-379-5p
- hsa-miR-3912-5p
- hsa-miR-3919
- hsa-miR-3925-5p
- hsa-miR-3926
- hsa-miR-3927-3p
- hsa-miR-4458
- hsa-miR-4500
- hsa-miR-4650-5p
- hsa-miR-488-5p
- hsa-miR-5000-5p
- hsa-miR-508-5p
- hsa-miR-520a-5p
- hsa-miR-525-5p
- hsa-miR-548ac
- hsa-miR-548ae-3p
- hsa-miR-548ah-3p
- hsa-miR-548ah-5p
- hsa-miR-548aj-3p
- hsa-miR-548am-3p
- hsa-miR-548aq-3p
- hsa-miR-548as-3p
- hsa-miR-548bb-3p
- hsa-miR-548d-3p
- hsa-miR-548h-3p
- hsa-miR-548j-3p
- hsa-miR-548x-3p
- hsa-miR-548z
- hsa-miR-5582-3p
- hsa-miR-610
- hsa-miR-6508-5p
- hsa-miR-6831-5p
- hsa-miR-6844
- hsa-miR-8067
- hsa-miR-92a-3p
- hsa-miR-98-5p
